GO term: outer kinetochore
Species: Candidozyma auris
Database: Gene Ontology annotations
Description: The region of a kinetochore most external to centromeric DNA; this outer region mediates kinetochore-microtubule interactions.
Identifier: GO:0000940
Synonyms: condensed chromosome outer kinetochore; condensed nuclear chromosome outer kinetochore; outer kinetochore of condensed chromosome; outer kinetochore of condensed nuclear chromosome
Parent terms: is a protein-containing complex; part of kinetochore
Child terms with annotated genes: MIS12/MIND type complex (1); Ndc80 complex (1); DASH complex (12)
Aspect: cellular component
Evidence codes: IEA electronic annotation

Genes annotated directly: part of, IEA (5):
B9J08_002403, B9J08_001009, B9J08_002472, B9J08_004258, B9J08_004086

Further genes annotated to more specific terms (13):
CJI97_000623, B9J08_003969, CJI97_000452, B9J08_002720, CJI97_005285, CJI97_002797, B9J08_003398, CJI97_002773, CJI97_000135, CJI97_000802, B9J08_005202, CJI97_004054, B9J08_000130
